Gene set: UNKL human tf ARCHS4 coexpression
Species: Homo sapiens
Database: Enrichr library ARCHS4 TFs Coexp
Set type: genes whose expression correlates most with the named gene across public RNA-seq samples
Resource: http://amp.pharm.mssm.edu/archs4

Genes (299):
ABCA7, ABCC6P1, ABTB1, ABTB2, ACCSL, ACTL8, ADAD1, ADAM8, AKNA, AMBRA1, ANAPC2, AP5B1, ARAP1, ARB2BP, ARHGAP27, ARHGAP45, ARHGEF1, ASTL, ATG16L2, ATG2A, ATXN2L, AURKA, AURKC, AXIN1, BAZ2A,
BCL2L10, BICRA, BMP15, BMP6, BOD1, BRPF1, BTG4, C11orf40, C19orf67, CACTIN, CAPN15, CCDC15, CCDC27, CCDC88B, CCNB3, CCNP, CCR3, CCZ1, CDC25B, CDK7, CFAP58, CFAP96, CHAF1A, CHERP, CIC,
CLASRP, CLEC10A, CNOT3, CSK, CSNK1G2, DCAF15, DCDC2, DENND4B, DEPDC7, DHX34, DLST, DMRTB1, DNM2, DNMT1, DPPA3, DPPA3P2, DPPA5, EBLN1, EIF4E1B, EML3, ENGASE, EZHIP, FAM13A, FAM157A, FAM193B,
FAM220A, FAM228A, FAM53B, FBRS, FBRSL1, FGD3, FMNL1, FZR1, GAB2, GAK, GDF9, GEMIN5, GGA3, GGACT, GIGYF1, GMIP, GNA11, GNA14, GOLGA2P8, GPR37, GPR39, GRK2, GRK6, GTF2A1L, H1-1,
HCFC1, HDAC10, HIC2, HNRNPA1P8, HSF2BP, INTS1, IPO8, IQSEC1, JARID2, KCNK9, KCTD5, KDM1B, KDM4B, KDM6B, KHDC3L, KMT2B, KMT2D, KPNA7, LENG8, LRCH4, MAP2K1, MAP2K7, MAP3K3, MBD6, MED15,
MED25, MGRN1, MICAL2, MKNK2, MKRN6P, MLLT6, MMP25, MOS, MTMR3, MYLIP, MYO1F, NADK, NBEAL2, NCAPD2P1, NDE1, NDOR1, NLRP11, NLRP13, NLRP2, NLRP4, NLRP5, NLRP8, NLRP9, NPC1, NPM2,
OGFR, OOEP, OOSP1, OOSP2, OR8G5, PABPN1L, PACS1, PADI6, PARP12, PAXIP1, PBX2, PCBP1, PCNX3, PCP4L1, PDE8B, PDPK2P, PGGHG, PHF8, PIK3CD, PKD1P1, POM121, POM121C, PPP1R13B, PPP1R3D, PPRC1,
PREX1, PRKD2, PROSER1, PRR12, PRR14, PTPN23, R3HDM4, RAB43, RBM33, RBM46, REC114, REXO1, RHOT2, RNF166, RNF34, RNF44, RP1-253B10.1, RP11-341D18.2, RP11-382M14.1, RP11-638I8.1, RP11-723O4.6, RP11-958N24.1, RP3-454G6.2, RP3-468K18.7, SAXO1,
SBF1, SBNO2, SCAF1, SCAP, SETD1B, SF1, SH2B1, SH2D4A, SH3BP5L, SIN3A, SIN3B, SIPA1, SKI, SKP2, SLC12A9, SLC38A8, SLC6A5, SMAP2, SNRNP70, SOCS7, SOHLH2, SPATA2, SPDYC, SPINDOC, SRCAP,
SRRM2, STAG3, STK11, SUN2, SUPT20HL2, SVOPL, SYTL3, TACC3, TAOK2, TCL1A, TDRD1, TECPR2, TECTA, TENT4A, TEPSIN, TET3, TFAP2D, TIAM1, TICRR, TLE6, TMEM131L, TMEM250, TMEM252, TMEM259, TNFSF12-TNFSF13,
TOPAZ1, TPRXL, TRAPPC10, TRIM77, TRPC7, TUBA1C, TUBB7P, TUBB8, TUBB8B, TUBB8P10, TUBB8P11, TUBB8P6, TUBB8P7, TUBB8P8, TUBB8P9, TUBBP5, TUBGCP6, TYK2, UBE2Q2, ULK1, UPF1, USF2, USP35, WDTC1, WEE2,
XAB2, XPO6, ZAR1, ZAR1L, ZBTB49, ZBTB7B, ZC2HC1B, ZC3H18, ZC3H3, ZDHHC18, ZHX3, ZNF142, ZNF215, ZNF276, ZNF316, ZNF598, ZNF646, ZNF840P, ZNF865, ZP1, ZP2, ZP3, ZP4, ZSWIM3
